# PRKCQ (protein kinase C theta)

Organism: Homo sapiens
Source: KEA3, PhosphoSitePlus 2021 library
Content: substrates from PhosphoSitePlus

Substrates (26):
BAD, STK39, EZR, PPP1R12A, PDPK1, IRS1, MSN, H3C1, RAPGEF2, CARD11, RASGRP3, FOSL1, RASGRP1, KRAS, TBK1, CBLB, ICAM3, CCDC88A, PRKCQ, RDX, HEXIM1, WIPF1, ARHGEF6, HABP4, NR2F6,
PTPN7
